brush border membrane
Xenopus tropicalis, Gene Ontology annotations

The portion of the plasma membrane surrounding the brush border.

Identifier: GO:0031526
Parent terms: is a cell projection membrane; part of brush border; part of apical plasma membrane
Aspect: cellular component
Evidence codes: IBA biological aspect of ancestor; ISS sequence or structural similarity

Genes annotated directly (2):
- slc20a2 (solute carrier family 20 (phosphate transporter), member 2): located in, ISS
- cybrd1 (cytochrome b reductase 1): located in, ISS | is active in, IBA

Genes annotated directly: is active in, IBA (6):
gna13, LOC100492667, plb1, slc6a19, slc75a1, slc9a3
